Organism: Candida parapsilosis CDC317
Source: Gene Ontology annotations
Aspect: molecular function
Evidence codes: ISM sequence model

Genes annotated directly (3):
- tS(UGA)2: enables, ISM PMID:9023104
- tS(UGA)1: enables, ISM PMID:9023104
- tS(UGA)3mt: enables, ISM PMID:9023104

GO term: UCA codon-amino acid adaptor activity
A triplet codon-amino acid adaptor activity that recognizes a UCA codon.
Identifier: GO:0033407
Synonyms: TCA codon-amino acid adaptor activity
Parent terms: is a triplet codon-amino acid adaptor activity
